Organism: Mus musculus
Source: miEAA, NPInter precursor

microRNAs (4):
- mmu-mir-23b
- mmu-mir-200b
- mmu-mir-23a
- mmu-mir-421

microRNA set: NONMMUG023099
